primary cutaneous T-cell non-Hodgkin lymphoma
Danio rerio, Alliance of Genome Resources disease annotations

A peripheral T-cell lymphoma that has material basis in a mutation of T cells.

Identifier: DOID:0060061
Synonyms: cutaneous T-cell lymphoma; cutaneous T-cell lymphomas; granulomatous slack skin
Parent terms: is a peripheral T-cell lymphoma
Child terms with annotated genes: subcutaneous panniculitis-like T-cell lymphoma (1); Sezary's disease (1); mycosis fungoides (9)
Evidence codes: IEA electronic annotation

Associated genes (8):
- ccl20a.3 (C-C motif chemokine ligand 20a, duplicate 3): marker via orthology, IEA based on CCL20 (Hsa)
- ccl20a.4 (C-C motif chemokine ligand 20a, duplicate 4): marker via orthology, IEA based on CCL20 (Hsa)
- ccl20b (C-C motif chemokine ligand 20b): marker via orthology, IEA based on CCL20 (Hsa)
- ccl20l (C-C motif chemokine ligand 20-like): marker via orthology, IEA based on CCL20 (Hsa)
- ccr6a (C-C motif chemokine receptor 6a): marker via orthology, IEA based on CCR6 (Hsa)
- ccr6b (C-C motif chemokine receptor 6b): marker via orthology, IEA based on CCR6 (Hsa)
- cdkn2 (cyclin dependent kinase inhibitor 2): implicated via orthology, IEA based on CDKN2A (Hsa), CDKN2B (Hsa)
- il4 (interleukin 4): marker via orthology, IEA based on IL4 (Hsa)

Further genes annotated to more specific terms (11):
clu, havcr2, hif1aa, hif1ab, mhc2d8.45b1, mhc2dab, mhc2dbb, mhc2dcb, mhc2dgb, sod2, stat4
